Phenotype: germ cell death response to 5 FU resistant
Species: Caenorhabditis elegans
Database: WormBase phenotype annotations
Description: Germ cell death fails in response to the concentration of 5-FU that elicits a response in control animals. Alternatively, animals require increased concentration or longer exposure to this compound to elicit the response compared to control animals. In C. elegans, in addition to cell death, 5-FU exposed animals exhibit condensed germ cell nuclei or unhealthy nuclei.
Identifier: WBPhenotype:0001650
Parent terms: is a Fluorouracil resistant

Genes whose perturbation gives this phenotype (2):
- upp-1 (Uridine and thymidine phosphorylase): (allele) WBPaper00031571
- ced-4 (Cell death protein 4): (allele) WBPaper00031571
